# distal tubular epithelium

Organism: Homo sapiens
Source: Harmonizome dataset TISSUES Text-mining Tissue Protein Expression Evidence Scores
Set type: tissue
Association: protein-tissue associations from automated text-mining of biomedical literature
Measurement: association by text-mining

Genes (76):
- UBR4 (ubiquitin protein ligase E3 component n-recognin 4)
- JADE1 (jade family PHD finger 1)
- GOLM1 (golgi membrane protein 1)
- MIOX (myo-inositol oxygenase)
- ABCD3 (ATP binding cassette subfamily D member 3)
- KAT7 (lysine acetyltransferase 7)
- NCK1 (NCK adaptor protein 1)
- SPP1 (secreted phosphoprotein 1)
- SLC28A1 (solute carrier family 28 member 1)
- RHBG (Rh family B glycoprotein)
- SLC28A2 (solute carrier family 28 member 2)
- AP2B1 (adaptor related protein complex 2 subunit beta 1)
- NPHS2 (NPHS2 stomatin family member, podocin)
- SHB (SH2 domain containing adaptor protein B)
- AQP1 (aquaporin 1 (Colton blood group))
- HSD11B1 (hydroxysteroid 11-beta dehydrogenase 1)
- S100A4 (S100 calcium binding protein A4)
- CUX1 (cut like homeobox 1)
- DBN1 (drebrin 1)
- NEXN (nexilin F-actin binding protein)
- WNK4 (WNK lysine deficient protein kinase 4)
- SLC29A2 (solute carrier family 29 member 2)
- UGT2B4 (UDP glucuronosyltransferase family 2 member B4)
- SLC12A3 (solute carrier family 12 member 3)
- WNK1 (WNK lysine deficient protein kinase 1)
- IQGAP1 (IQ motif containing GTPase activating protein 1)
- COL4A3 (collagen type IV alpha 3 chain)
- ROCK2 (Rho associated coiled-coil containing protein kinase 2)
- NPHS1 (NPHS1 adhesion molecule, nephrin)
- SPRY1 (sprouty RTK signaling antagonist 1)
- TXNRD1 (thioredoxin reductase 1)
- TRPV5 (transient receptor potential cation channel subfamily V member 5)
- PTGDR (prostaglandin D2 receptor)
- CD2AP (CD2 associated protein)
- ACTN4 (actinin alpha 4)
- UGT2B7 (UDP glucuronosyltransferase family 2 member B7)
- ROCK1P1 (Rho associated coiled-coil containing protein kinase 1 pseudogene 1)
- FGF9 (fibroblast growth factor 9)
- CDH11 (cadherin 11)
- SLC29A1 (solute carrier family 29 member 1 (Augustine blood group))
- KCNJ10 (potassium inwardly rectifying channel subfamily J member 10)
- MCM7 (minichromosome maintenance complex component 7)
- TFF1 (trefoil factor 1)
- ROCK1 (Rho associated coiled-coil containing protein kinase 1)
- UMOD (uromodulin)
- VCAN (versican)
- TXNRD2 (thioredoxin reductase 2)
- EPHX1 (epoxide hydrolase 1)
- STX2 (syntaxin 2)
- SGK1 (serum/glucocorticoid regulated kinase 1)
- TTR (transthyretin)
- KL (klotho)
- RBPJ (recombination signal binding protein for immunoglobulin kappa J region)
- GAPDH (glyceraldehyde-3-phosphate dehydrogenase)
- MIR21 (microRNA 21)
- PKD1 (polycystin 1, transient receptor potential channel interacting)
- ST8SIA2 (ST8 alpha-N-acetyl-neuraminide alpha-2,8-sialyltransferase 2)
- H4C11 (H4 clustered histone 11)
- H4C9 (H4 clustered histone 9)
- H4C12 (H4 clustered histone 12)
- H4C8 (H4 clustered histone 8)
- H4C4 (H4 clustered histone 4)
- H4C2 (H4 clustered histone 2)
- H4C5 (H4 clustered histone 5)
- H4C15 (H4 clustered histone 15)
- H4C6 (H4 clustered histone 6)
- H4C3 (H4 clustered histone 3)
- H4C1 (H4 clustered histone 1)
- H4C14 (H4 clustered histone 14)
- TFAP2B (transcription factor AP-2 beta)
- H4C13 (H4 clustered histone 13)
- H4C16 (H4 histone 16)
- IL1B (interleukin 1 beta)
- ALB (albumin)
- SLC35A2 (solute carrier family 35 member A2)
- PTGER4 (prostaglandin E receptor 4)
